4-Hydroxybutyric Aciduria Succinic Semialdehyde Dehydrogenase Deficiency
Rattus norvegicus, SMPDB, Enrichment Map gene sets

Identifier: SMP0000243
Note: members projected from human orthologs

Genes (19):
Gmps, Gls2, Qars1, Gad1, Aldh5a1, Gclm, Gnpnat1, Cad, Got2, Gss, Ppat, Abat, Gclc, Glud1, Gfpt1, Nagk, Cps1, Gpt, Gsr
